# nemaline bodies

Organism: Homo sapiens
Source: Harmonizome dataset HPO Gene-Disease Associations
Set type: phenotype
Association: gene-phenotype associations by mapping disease genes to disease phenotypes
Measurement: association by data aggregation

Nemaline rods are abnormal bodies that can occur in skeletal muscle fibers. The rods can be observed on histological analysis of muscle biopsy tissue or upon electron microscopy, where they appear either as extensions of sarcomeric Z-lines, in random array without obvious attachment to Z-lines (often in areas devoid of sarcomeres) or in large clusters localized at the sarcolemma or intermyofibrillar spaces. (Human Phenotype Ontology, HP_0003798)

Genes (8):
ACTA1 CFL2 KBTBD13 NEB RYR1 TNNT1 TPM2 TPM3

Link: http://compbio.charite.de/hpoweb/showterm?id=HP:0003798
